Set: MP:0003849 greasy coat
Species: Mus musculus
Database: Enrichr library MGI Mammalian Phenotype 2017
Set type: genes associated with a phenotype

Genes (12):
Clps, Cyp7a1, Dsg4, Edar, Ercc2, Gjb6, Krt10, Krt71, Mecp2, Pzp2, Scd1, Zdhhc21
